Organism: Xenopus laevis
Source: Alliance of Genome Resources disease annotations
Evidence codes: IEA electronic annotation

Associated genes (4):
- ace.L (angiotensin I converting enzyme L homeolog): implicated via orthology, IEA based on ACE (Hsa)
- ace2.L (angiotensin converting enzyme 2 L homeolog): implicated via orthology, IEA based on ACE2 (Hsa)
- ace2.S (angiotensin converting enzyme 2 S homeolog): implicated via orthology, IEA based on ACE2 (Hsa)
- mbl2.L (mannose binding lectin 2 L homeolog): implicated via orthology, IEA based on MBL2 (Hsa)

Further genes annotated to more specific terms (144):
f2.S, csf3.S, clec4m.L, anpep.S, vegfa.S, vdr.S, pecam1.S, il18.L, pomc.S, a2m.S, cxcl2.S, ceacam8.L, cfh.S, tlr3.L, fth1.S, igf1.S, abo.4.L, prl.2.S, nefl.L, il10.L, dpp4.S, gc.S, tlr7.L, agtr1.L, tnf.S,
il6.S, prl.S, pdgfb.L, mmp2.S, nefl.S, thbs1.S, fth1.L, lgals3.L, fgf2.L, mmp8.S, fgf2.S, nppb.L, il1r1.S, mmp1.L, casp3.L, ctss.L, pdgfb.S, casp3.2.S, ctss.S, fut2.S, nfil3.S, tshb.S, csf3.L, crp.L, fgf7.S,
cxcl10.S, pecam1.L, il2rg.L, alb.S, abo.3.L, clcf1.S, gh1.L, nrp1.L, fut2.L, il1b.L, ctsl.L, f3.L, il18.S, casp9.S, c4bpa.L, ifitm3.L, lhb.L, tlr2.S, anpep.L, msr1.L, calcb.L, itga2b.2.L, c5ar1.L, tnf.L, f3.S,
dpp4.L, crp.2.L, mmp8.L, fgf7.L, casp3.2.L, cfh.L, msr1.S, c3.S, cxcl8a.S, fshb.S, cxcl8a.L, prl.L, il1b.S, rab31.S, itga2b.S, abop.L, alb.L, vdr.L, mmp1.S, crp.2.S, crp.4.L, cd9.S, ifng.S, prl.2.L, cxcl2.L,
ifng.L, plat.L, cxcl9.S, igf1.L, lgals3.S, calcb.S, tnnt2.L, rab31.L, bpi.4.L, serpina3.L, tshb.L, thbs1.L, nppb.S, cd3e.L, clcf1.L, tgfb1.L, ccl5.S, c5ar1.S, tlr2.L, il6.L, cxcl10.L, ctsd.S, csf1.S, tgfb1.S, gh1.S,
cd3e.S, gstt1.L, ifitm3.S, nfil3.L, hgf.S, pomc.L, agtr1.S, vegfa.L, ccl5.L, c3.L, btk.L, abo.2.L, fshb.L, serpinf2.L, il10.S, serpinf2.S, f2.L, hgf.L, tlr8.L

Disease: Coronavirus infectious disease
A viral infectious disease that has material basis in Coronavirus.
Identifier: DOID:0080599
Synonyms: Coronavirus infection; Coronavirus Infections
Parent terms: is a Coronaviridae Infections
Child terms with annotated genes: COVID-19 (96); Middle East respiratory syndrome (2); long COVID (2); severe acute respiratory syndrome (73)
